Organism: Caenorhabditis elegans
Source: WormEnrichr library Anatomic Associations WormBase 2018
Set type: genes associated with an anatomical structure

Genes (318):
abcf-3, acl-1, akap-1, aldo-1, alg-1, apn-1, apx-1, asb-2, atg-4.2, atl-1, atx-2, bar-1, bec-1, C17H12.2, car-1, cat-1, cdc-25.2, cdc-48.1, cdk-11.2, cdk-4, ced-9, ceh-20, ceh-39, ceh-85, cgh-1,
chdh-1, chn-1, cht-1, chup-1, cle-1, clec-197, cnb-1, cogc-5, cpz-1, crh-1, csb-1, ctsa-1.1, cul-2, cul-4, cyd-1, cye-1, cyk-4, cyp-31A3, daf-12, daf-16, daf-2, daz-1, dgk-4, dhhc-4, din-1,
dmd-3, dna-2, doxa-1, dpl-1, dsb-1, dsb-2, duxl-1, eel-1, efl-1, eor-1, epi-1, eri-7, erl-1, esyt-2, exo-3, F23B2.7, F36D3.1, F44E7.4, F53E10.6, F53H1.4, F53H2.3, F57C9.4, fkh-10, ftt-2, gap-2,
gcn-1, gcy-28, gem-1, gld-1, glh-1, glh-2, glh-3, gon-1, gon-14, gon-2, gpa-16, gpb-1, gpd-3, gsox-1, gsp-2, gst-37, H05L14.2, hgrs-1, him-14, him-5, hipr-1, his-24, his-48, hlh-2, hrg-13,
hsp-16.1, hsp-16.2, hsp-16.41, hsp-16.48, hsp-25, hsp-90, hut-1, ife-1, ifg-1, igcm-2, ima-3, ins-23, ins-31, inx-14, inx-21, inx-22, inx-8, inx-9, jun-1, kca-1, ketn-1, kgb-1, kin-1, lat-1, ldb-1,
lea-1, lep-2, let-502, let-60, let-711, let-721, let-765, lgg-1, lin-15A, lin-26, lin-31, lin-4, lnkn-1, lst-1, lst-4, lsy-2, mbk-2, mcm-4, mdt-28, med-1, med-2, mig-17, mig-18, mir-237, mir-61,
moe-3, mom-5, mpk-1, mpz-3, msp-10, msp-113, msp-142, msp-152, msp-19, msp-24, msp-29, msp-3, msp-31, msp-32, msp-33, msp-36, msp-37, msp-38, msp-40, msp-41, msp-42, msp-45, msp-46, msp-47, msp-48,
msp-49, msp-50, msp-51, msp-52, msp-53, msp-54, msp-55, msp-56, msp-57, msp-58, msp-59, msp-60, msp-61, msp-62, msp-63, msp-64, msp-65, msp-70, msp-71, msp-72, msp-74, msp-76, msp-77, msp-78, msp-79,
msp-81, nas-21, nck-1, nfya-1, nfya-2, nfyb-1, nfyc-1, nhr-207, nhr-23, nhr-25, nhr-67, nkat-3, ntl-9, nud-1, nuo-6, odc-1, oig-3, oma-1, oma-2, pak-1, pal-1, pat-4, pat-9, pcm-1, pdk-1,
peb-1, pes-1, pha-4, pmk-3, pmr-1, png-1, pop-1, ppk-1, ppm-1.G, pqbp-1.1, pqn-65, prdx-2, pzf-1, qdpr-1, R04F11.5, rab-11.1, rab-6.2, rad-51, rbm-26, rbx-1, rec-8, ret-1, rme-1, rme-2, rnr-2,
rsp-3, ruvb-1, ruvb-2, sax-7, scc-3, sdz-12, sea-1, ser-3, set-1, set-6, shc-1, sip-1, slfl-5, smp-1, smz-1, snpc-1.3, snr-1, snr-2, snr-3, snr-4, snr-5, snr-6, snr-7, snrp-200, spas-1,
spk-1, spn-4, ssp-16, stam-1, sti-1, sygl-1, syx-4, T07F8.4, tag-52, tbb-2, tbg-1, tbh-1, tcer-1, ten-1, tiam-1, tni-1, top-1, tra-1, tres-1, tsp-21, ttx-7, ubxn-1, ubxn-2, ubxn-3, ucr-2.1,
unc-50, upp-1, utx-1, vang-1, vit-2, vpr-1, vps-11, vps-32.1, vps-35, W08E12.7, Y49G5B.1, zen-4, zip-4, ztf-16, ztf-17, ztf-8, zyg-12, zyg-8

Gene set: gonad(WBbt:0005175)
